# MLLT6 (MLLT6, PHD finger containing)

Organism: Homo sapiens
Source: TransmiR v3, ChIP-seq

Level 1: binding at a predicted promoter (34):
- hsa-mir-1303
- hsa-mir-6764
- hsa-mir-92a-1
- hsa-mir-3620
- hsa-mir-3912
- hsa-mir-7111
- hsa-mir-20a
- hsa-mir-6816
- hsa-mir-7108
- hsa-mir-6797
- hsa-mir-18a
- hsa-mir-3198-2
- hsa-mir-17
- hsa-mir-4745
- hsa-mir-3153
- hsa-let-7g
- hsa-mir-1304
- hsa-mir-6728
- hsa-mir-6821
- hsa-mir-1244-1
- hsa-mir-7705
- hsa-mir-15b
- hsa-mir-5188
- hsa-mir-1248
- hsa-mir-6850
- hsa-mir-3940
- hsa-mir-19a
- hsa-mir-636
- hsa-mir-19b-1
- hsa-mir-4746
- hsa-mir-16-2
- hsa-mir-7-1
- hsa-mir-1292
- hsa-mir-6832

Level 2: binding at a promoter supported by high-throughput data (2):
hsa-mir-3064, hsa-mir-5047
